# ABplppapp

Organism: Caenorhabditis elegans
Source: WormBase anatomy annotations

embryonic cell

Genes expressed here (7):
- cnd-1 (Neurogenic differentiation factor 1): WBPaper00040986; WBPaper00004409; WBPaper00031983
- egl-18 (Putative transcription factor egl-18): WBPaper00004833
- elt-6 (Transcription factor elt-6): WBPaper00040986; WBPaper00004833
- hcp-3 (Histone H3-like centromeric protein hcp-3): uncertain, WBPaper00005281
- hlh-2 (Helix-loop-helix protein hlh-2): WBPaper00002826
- nhr-2 (Nuclear hormone receptor family member nhr-2): uncertain, WBPaper00002779
- ten-1 (EGF-like domain-containing protein;Teneurin-1;Tox-GHH domain-containing protein): WBPaper00025239

Genes expressed here: WBPaper00040986 (25):
C25D7.10, C50F7.5, cdc-5L, ceh-21, ceh-36, ceh-41, ceh-43, cep-1, dhhc-10, dsl-1, egl-27, eor-1, fkh-4, gadr-1, lin-26, lsy-27, madf-10, myrf-2, nhr-23, pbrm-1, R144.3, rbm-26, saeg-2, sup-37, swsn-7

Identifier: WBbt:0006356
Parent terms: is a embryonic cell
